# Hrd1p ubiquitin ligase complex

Organism: Canis lupus familiaris
Source: Gene Ontology annotations
Aspect: cellular component
Evidence codes: IBA biological aspect of ancestor; IEA electronic annotation

A multiprotein complex that recognizes and ubiquitinates proteins with misfolded luminal and membrane domains during ER-associated protein degradation (ERAD). In S. cerevisiae, this complex contains the ubiquitin ligase Hrd1p. In mammals, this complex contains the ubiquitin ligase HRD1 (Synoviolin) or AMFR (gp78).

Genes annotated directly (1):
- UBE2J1 (ubiquitin conjugating enzyme E2 J1): part of, IBA; IEA

Genes annotated directly: part of, IEA (4):
- OS9 (OS9 endoplasmic reticulum lectin)
- FAM8A1 (family with sequence similarity 8 member A1)
- HERPUD1 (homocysteine inducible ER protein with ubiquitin like domain 1)
- ERLEC1 (endoplasmic reticulum lectin 1)

Identifier: GO:0000836
Parent terms: is a ER ubiquitin ligase complex
